# double-stranded telomeric DNA binding

Organism: Sus scrofa
Source: Gene Ontology annotations
Aspect: molecular function
Evidence codes: IBA biological aspect of ancestor; IEA electronic annotation

Binding to double-stranded telomere-associated DNA.

Genes annotated directly (5):
- TERF1 (telomeric repeat binding factor 1): enables, IBA; IEA
- XRCC5 (X-ray repair cross complementing 5): contributes to, IEA
- TERF2 (telomeric repeat binding factor 2): enables, IBA; IEA
- XRCC6 (X-ray repair cross complementing 6): contributes to, IEA
- RAD50 (RAD50 double strand break repair protein): enables, IBA

Genes annotated directly: enables, IEA (4):
APEX1, HMBOX1, PURA, ZBTB48

Identifier: GO:0003691
Parent terms: is a double-stranded DNA binding; is a telomeric repeat DNA binding
